Relations of Homo sapiens ECT2L in curated interaction databases, through Pathway Commons

ECT2L interacts with CHP1 (IntAct/BioGRID) [PMID 32203420]; CTNNA1 (IntAct/BioGRID) [PMID 32203420]; DGKZ (BioGRID) [PMID 33961781]; ESR1 (IntAct/BioGRID) [PMID 31527615]; FARSA (BioGRID) [PMID 32203420]; GSTM3 (IntAct/BioGRID) [PMID 26186194, 28514442, 33961781]; HAX1 (BioGRID) [PMID 32203420]; HMGA1 (IntAct/BioGRID) [PMID 30021884]; HNRNPC (IntAct/BioGRID) [PMID 30021884]; HNRNPCL2 (IntAct/BioGRID) [PMID 30021884]; INA (IntAct/BioGRID) [PMID 32203420]; KCTD19 (BioGRID) [PMID 33961781]; LRRC74A (BioGRID) [PMID 33961781]; MAGED1 (BioGRID) [PMID 32203420]; MLLT11 (IntAct/BioGRID) [PMID 32203420]; MRPL10 (IntAct/BioGRID) [PMID 32203420]; NEFL (IntAct/BioGRID) [PMID 32203420]; PKP2 (IntAct/BioGRID) [PMID 32203420]; PLEC (BioGRID) [PMID 32203420]; POTEE (BioGRID) [PMID 32203420]; PPP1R9B (BioGRID) [PMID 32203420]; PSMA5 (IntAct/BioGRID) [PMID 32203420]; SKP1 (IntAct/BioGRID) [PMID 32203420, 33961781]; TMEM263 (BioGRID) [PMID 32203420]; TOMM40 (BioGRID) [PMID 33961781].
ECT2L interacts with TTC9C (IntAct/BioGRID) [PMID 32203420]; ZMYND8 (BioGRID) [PMID 31753913]; ZNF436 (BioGRID) [PMID 33961781].